# ribonuclease p complex

Organism: Homo sapiens
Source: Harmonizome dataset GO Cellular Component Annotations 2015
Set type: cellular component

A ribonucleoprotein complex that catalyzes cleavage of the leader sequence of precursor tRNAs (pre-tRNAs), generating the mature 5' end of tRNAs. (Gene Ontology, GO_0030677)

Genes (7):
POP1, POP4, POP5, POP7, RPP30, RPP38, RPP40

Link: http://amigo.geneontology.org/amigo/term/GO:0030677
